# circadian rhythm

Organism: Drosophila melanogaster
Source: Gene Ontology annotations
Aspect: biological process
Evidence codes: IBA biological aspect of ancestor; IDA direct assay; IEA electronic annotation; IEP expression pattern; IGI genetic interaction; IMP mutant phenotype; IPI physical interaction; ISS sequence or structural similarity; NAS non-traceable author statement; TAS traceable author statement

Any biological process in an organism that recurs with a regularity of approximately 24 hours.

Genes annotated directly (41):
- Clk (Clock): involved in, TAS PMID:11178250; NAS PMID:11715043; TAS PMID:12015613; TAS PMID:12154068; 8 more
- Akap200 (A kinase anchor protein 200): involved in, IMP PMID:23929551
- cry (cryptochrome): involved in, IPI with tim PMID:10417378; IMP PMID:11357134; IMP PMID:9845369; IGI with per PMID:9845370; 1 more
- rut (rutabaga): involved in, IMP PMID:23929551
- so (sine oculis): involved in, IGI with mnb PMID:3097291
- p38b (p38b MAP kinase): involved in, IMP PMID:25403440
- Pdp1 (PAR-domain protein 1): involved in, IDA PMID:12581523; IGI with vri PMID:12581523; IMP PMID:12581523; TAS PMID:15312644
- CrebB (Cyclic-AMP response element binding protein B): involved in, TAS PMID:12486704; TAS PMID:12626480
- sNPF (short neuropeptide F precursor): involved in, IEP PMID:19565664
- to (takeout): involved in, IEP PMID:10958689; NAS PMID:11715043; TAS PMID:12015613; TAS PMID:12626480; 2 more
- norpA (no receptor potential A): involved in, IGI with cry PMID:9845370
- ITP (Ion transport peptide): involved in, IEP PMID:19565664; IBA
- disco (disconnected): involved in, NAS PMID:11715043
- Ac78C (Adenylyl cyclase 78C): involved in, IMP PMID:23929551
- Akt (Akt kinase): involved in, IMP PMID:17895391
- nvy (nervy): involved in, IMP PMID:23929551
- CkIIalpha (casein kinase IIalpha): involved in, IMP PMID:16319317
- Fmr1 (Fragile X messenger ribonucleoprotein 1): involved in, IMP PMID:12086643; IMP PMID:12086644
- NPF (neuropeptide F): involved in, IEP PMID:19565664
- Pka-R2 (Protein kinase, cAMP-dependent, regulatory subunit type 2): involved in, NAS PMID:11715043
- slmb (supernumerary limbs): involved in, IMP PMID:12432393; IPI with dco PMID:12432393; IPI with per PMID:12432393
- Ac3 (Adenylate cyclase 3): involved in, IMP PMID:23929551
- lark (lark): involved in, NAS PMID:11715043; IMP PMID:8307324
- B4 (B4): involved in, IEP PMID:11719206
- Pdfr (Pigment-dispersing factor receptor): involved in, IDA PMID:16242402; IMP PMID:16242403
- Ube3a (Ubiquitin protein ligase E3A): involved in, IMP PMID:18701717
- per (period): involved in, NAS PMID:11092827; TAS PMID:11178250; NAS PMID:11715043; TAS PMID:12154068; 5 more
- slo (slowpoke): involved in, IMP PMID:12417656
- CG7988 (uncharacterized protein): involved in, ISS
- dyw (daywake): involved in, IEP PMID:2517256; IBA; IEA
- CkIIbeta (Casein kinase II beta subunit): involved in, IMP PMID:12563262
- dnc (dunce): involved in, TAS PMID:12486701; IEA
- dco (discs overgrown): involved in, IMP PMID:11549722; IDA PMID:18666831; IMP PMID:26082158; IMP PMID:30769795; 2 more
- sgg (shaggy): involved in, IMP PMID:11440719
- InR (Insulin-like receptor): involved in, IMP PMID:17895391
- cyc (cycle): involved in, TAS PMID:11178250; NAS PMID:11715043; TAS PMID:12015613; TAS PMID:12154068; 2 more
- mnb (minibrain): involved in, IGI with so PMID:3097291
- vri (vrille): involved in, NAS PMID:11715043; TAS PMID:12015613; TAS PMID:12111533; IDA PMID:12581523; 1 more
- foxo (forkhead box, sub-group O): involved in, IMP PMID:17895391
- cwo (clockwork orange): involved in, IMP PMID:25417916
- Pdf (Pigment-dispersing factor): involved in, TAS PMID:11179818; NAS PMID:11715043; TAS PMID:12486701; IMP PMID:15356209; 1 more

Genes annotated directly: involved in, IBA (7):
- Jhbp10 (Juvenile hormone binding protein 10)
- Jhbp13 (Juvenile hormone binding protein 13)
- CG34316 (uncharacterized protein)
- Jhbp3 (Juvenile hormone binding protein 3)
- CG16820 (uncharacterized protein)
- Jhbp14 (Juvenile hormone binding protein 14)
- CG14258 (uncharacterized protein)

Genes annotated directly: involved in, IBA; IEA (15):
CG31189 Jhbp11 Jhbp6 Jhbp16 CG11854 Jhbp2 Jhbp7 CG7079 Jhbp12 Jhbp1 CG31207 Jhbp4 Jhbp5 CG14259 Jhbp15

Shown not to apply (3):
- Ilp2 (Insulin-like peptide 2)
- Ilp3 (Insulin-like peptide 3)
- Ilp5 (Insulin-like peptide 5): involved in, IMP PMID:24690889

Further genes annotated to more specific terms (56):
Hk, jet, Nipped-B, cu, Kdm4A, Cul3, nej, Hr51, S6kII, upd1, HSPBAP1, kay, JMJD6, Nf1, tara, BTBD9, gl, Bx, Ilp2, NO66, mir-279, Mid1, fbl, dlg1, Bdbt,
sxc, Ork1, Kdm2, Ih, Atx2, Kdm3, Adar, unc79, qsm, tim, Kdm4B, DAT, dome, Tdc2, tyf, Dh44, Mef2, JMJD7, JMJD5, Kdm5, na, kairos, Sik3, Oga, Ilp3,
unc80, phr6-4, dysc, Irk1, Rh7, hop

Identifier: GO:0007623
Synonyms: circadian process
Parent terms: is a rhythmic process
Child terms with annotated genes: circadian regulation of heart rate (3); circadian regulation of gene expression (8); circadian behavior (76); circadian temperature homeostasis (4); circadian regulation of translation (1)
